Organism: Homo sapiens
Source: GeneSigDB
Tissue: Brain
Study organism: Human
Platform: Clontech_Atlas_13K
Source paper: PMID 11156382, Table31

Genes (2):
SPARC PTN

Signature: Brain_Huang00_7genes
Table 3. Genes overexpressed in low-grade astrocytomas detected by cDNA array *T  tumor; N  nontumorous brain tissue. ~Percentage of cases with >2-fold increase in mRNA expression.
